Set: MYELOMA CD 2 SUBGROUP UP
Species: Homo sapiens
Database: SignatureDB (Staudt laboratory)

Genes (46):
- ADSS1
- APLP2
- B3GALNT1
- BEND5
- CNPPD1
- CD27
- CD79A
- CNR1
- DHTKD1
- DTX1
- DUSP22
- DYRK2
- FCRLB
- ITPKB
- LAMA2
- LOC100507616
- LOC338758
- MARCKS
- METRNL
- MS4A1
- NAGK
- NF1
- PAX5
- PDZRN4
- PHLPP2
- PIK3AP1
- PLXNB2
- PNOC
- PLPP3
- PRDM5
- PTPRJ
- RCBTB2
- RERE
- RGS13
- RNGTT
- SDC2
- SLC8A1
- SORT1
- SPAG4
- SRC
- TGIF1
- TNFSF8
- TRAF5
- VPREB3
- ZNF395
- ZNF608
